# RISC complex binding

Organism: Mus musculus
Source: Gene Ontology annotations
Aspect: molecular function
Evidence codes: IDA direct assay; IEA electronic annotation; ISO sequence orthology; ISS sequence or structural similarity

Binding to a RISC complex.

Genes annotated directly (5):
- Dhx9 (DExH-box helicase 9): enables, ISS; ISO
- Csde1 (cold shock domain containing E1, RNA binding): enables, IDA PMID:32161113; IEA; ISO
- Ago2 (argonaute RISC catalytic subunit 2): enables, ISO
- Xpo5 (exportin 5): enables, IEA
- Snd1 (staphylococcal nuclease and tudor domain containing 1): enables, IEA; ISO

Identifier: GO:1905172
Synonyms: RNA-induced silencing complex binding
Parent terms: is a ribonucleoprotein complex binding
